# DNA polymerase activity

Organism: Homo sapiens
Source: Harmonizome dataset GO Molecular Function Annotations 2023
Set type: molecular function
Association: gene-molecular function associations from curated gene annotations
Measurement: association by literature curation

Catalysis of the reaction: deoxynucleoside triphosphate + DNA(n) = diphosphate + DNA(n+1); the synthesis of DNA from deoxyribonucleotide triphosphates in the presence of a nucleic acid template and a 3'hydroxyl group. (Gene Ontology, GO_0034061)

Genes (22):
- POLB (DNA polymerase beta)
- REV1 (REV1 DNA directed polymerase)
- POLD1 (DNA polymerase delta 1, catalytic subunit)
- POLD3 (DNA polymerase delta 3, accessory subunit)
- POLE (DNA polymerase epsilon, catalytic subunit)
- POLE3 (DNA polymerase epsilon 3, accessory subunit)
- POLQ (DNA polymerase theta)
- POLG (DNA polymerase gamma, catalytic subunit)
- REV3L (REV3 like, DNA directed polymerase zeta catalytic subunit)
- POLA1 (DNA polymerase alpha 1, catalytic subunit)
- POLN (DNA polymerase nu)
- POLI (DNA polymerase iota)
- PRIMPOL (primase and DNA directed polymerase)
- POLDIP2 (DNA polymerase delta interacting protein 2)
- TERT (telomerase reverse transcriptase)
- POLL (DNA polymerase lambda)
- TENT4A (terminal nucleotidyltransferase 4A)
- POLE2 (DNA polymerase epsilon 2, accessory subunit)
- CHRAC1 (chromatin accessibility complex subunit 1)
- POLM (DNA polymerase mu)
- POLE4 (DNA polymerase epsilon 4, accessory subunit)
- POLH (DNA polymerase eta)

Link: http://amigo.geneontology.org/amigo/term/GO:0034061
